Organism: Mus musculus
Source: Mouse Genome Informatics, Mammalian Phenotype annotations of single-gene genotypes

Genes whose perturbation gives this phenotype (4):
- Tbx22 (T-box 22): Tbx22<tm1.1Sta>/Tbx22<tm1.1Sta> PMID:19648291; Tbx22<tm1.1Sta>/Y PMID:19648291
- Memo1 (mediator of cell motility 1): Memo1<m1Will>/Memo1<m1Will> PMID:26746790
- Zeb1 (zinc finger E-box binding homeobox 1): Zeb1<tm2Yhi>/Zeb1<tm2Yhi> PMID:9389660
- Mn1 (Mn1 proto-oncogene, transcriptional regulator): Mn1<tm1Ecz>/Mn1<+> PMID:15870292

Further genes annotated to more specific terms (4):
Tcof1, Vax1, Ece1, Gsc

Phenotype: palate bone hypoplasia
decrease in the number of normal cells in normal arrangement in the palate bone, typically resulting in decreased size
Identifier: MP:0009892
Synonyms: hypoplastic palatal bone; hypoplastic palate bone; palatal bone hypoplasia; palatial bone hypoplasia
Parent terms: is a abnormal palate bone morphology
Child terms with annotated genes: palatine bone hypoplasia (4)
